Disease: Congenitally Corrected Transposition of the Great Arteries
Species: Homo sapiens
Database: Rat Genome Database disease ontology annotations
Identifier: DOID:9002116
Synonyms: Congenitally Corrected TGA; Congenitally Corrected TGAs; Congenitally corrected transposition of the great vessels
Parent terms: is a dextro-looped transposition of the great arteries
Evidence codes: IAGP association of genotype and phenotype

Genes annotated directly (1):
- NODAL (nodal growth differentiation factor): IAGP from ClinVar PMID:19064609
